GO term: cholesterol monooxygenase (side-chain-cleaving) activity
Species: Xenopus laevis
Database: Gene Ontology annotations
Description: Catalysis of the reaction: cholesterol + reduced adrenal ferredoxin + O2 = pregnenolone + 4-methylpentanal + oxidized adrenal ferredoxin + H2O.
Identifier: GO:0008386
Parent terms: is a steroid hydroxylase activity; is a oxidoreductase activity, acting on paired donors, with incorporation or reduction of molecular oxygen, reduced iron-sulfur protein as one donor, and incorporation of one atom of oxygen
Aspect: molecular function
Evidence codes: IEA electronic annotation

Genes annotated directly (1):
- cyp11a1.S (cytochrome P450 family 11 subfamily A member 1 S homeolog): enables, IEA
